Transcription factor: NKX3-2 (NK3 homeobox 2)
Species: Homo sapiens
Database: ChEA3 tissue library, hematopoietic
Content: genes co-expressed with the factor in samples of this tissue

Co-expressed genes (300):
IGFBP2, EDN3, AGRN, PHKG1P4, DUSP9, CCNO, GSTM3P1, LTBP4, DUSP8P1, GDF1, LINGO1, NKX2-2, ABCA3, CCDC106, UBE2S, JAG2, SOX1, HGF, KISS1R, RAC3, EEF1A2, ME1, VPS37D, C2CD4C, MYRF,
OTX2, COL2A1, PTGDS, GOLGA2P7, DLX4, DLL3, TMEM54, SOX2, CALR, PTGER1, CBS, PACSIN3, HOXC13, LRFN4, LGALS12, PTPRU, SOX14, ECM1, CAMSAP3, CCNA1, ART5, CERS1, KIF1A, IL17RE, ASPNAT,
STAB1, NKX6-1, HYOU1, SNORC, FSCN1, PYCR1, ST3GAL4, TNFRSF4, C1QL4, GRIN2D, P4HB, REEP6, POU5F1, KLHL17, SIGLEC12, RP11-399L7.3, LONP1, CTXN1, EMILIN3, CKB, RP11-357K9.2, DKK2, PSAT1, CLEC11A, SLC4A2,
GABRD, SEPTIN5, CBARP, FAM131C, AC007325.2, GBX2, ODF4, OPLAH, TMUB1, GPC3, ITPKA, SMIM10L2A, GPRC5B, DVL1, RP11-5A19.5, TRBV16, RCOR2, SHISA3, CERCAM, SOX21, ASIC1, VARS1, VWA1, SDF4, RP11-178C3.8,
CBX8, SLC1A5, EPOP, GJD3, AJM1, MYADML2, ZNF598, CDH24, PALM3, ELK1, TRAV28, SLC26A10P, COL23A1, RPL4, SEMA3G, SIX5, UBE2M, GNG13, SLC2A4RG, NUCB1, RPS2, BHLHE23, PRDM13, GANAB, KCNJ4,
BOP1, ANKRD63, ARHGAP39, CELSR2, ECI1, PCSK4, BCHE, AP1S1, SYPL2, GPC4, NACC1, RP5-860F19.8, EEF2, GBX1, EPHX1, NOS2, MPO, FGFRL1, MRC2, KCNS3, YDJC, CFD, SLC39A14, TPM4, UROC1,
NCAM2, NELFB, SLC39A7, PDIA4, NOTUM, AMH, HMGA1P1, TMEM59L, SCRIB, ACTN4, CSPG5, DGCR2, NOC2L, KIRREL2, TOMM40, SLC52A2, SEPTIN8, RP11-805F19.4, NSMF, DLX1, MTSS2, ABL1, PLPPR3, PTPRF, FOXD3,
ATP2A2, RTN4R, EBF3, COLGALT2, NFKBIL1, PODXL2, CNN2P12, HOXD13, PPFIA3, CTB-60B18.6, CIMAP1D, IRX3, CTC-360G5.8, PEG10, NALF2, RBM42, BAG6, HSP90B1, SCAF1, LMTK3, CHAC1, PSMD3, MDK, CYC1, PGAM1,
PRRC2A, ALG1L13P, VAX2, NTNG2, SH2D5, ELOVL2, KHSRP, GABRA5, ERF, SLC7A5, RPP25, ISOC2, CALM3, TRAF4, NOMO2, BCL2L12, ATAD3A, FOXP4, MAPK15, SLC25A1, PLAAT5, EVA1B, LMNB2, RP11-566K11.2, ICAM5,
UBE2SP2, PKM, PRSS3P4, SND1, ARHGEF25, DUSP5P1, FXYD1, UBE2SP1, SALL3, ALX3, SURF4, IRX5, FLNC, SAPCD2, PDIA3, NFE2L1, OGDHL, SPTBN2, PKP3, NRARP, FDXR, GS1-259H13.13, VAT1, SLC4A11, SLC25A10,
RP11-746P2.3, PRRT4, ASNS, SPR, SPATC1L, B4GALNT4, ESYT1, ENDOG, EBF4, DUSP8P2, PTBP1, RP13-77O11.8, SSX15P, AARS1, LPCAT1, RTN4RL1, DAZAP1, EMD, TRIM26BP, WNT10B, DYNC2I2, UNCX, MLLT1, MAZ, TTLL12,
PPP1R14B, MAGEA2B, HMX3, EDIL3, SPINDOC, HMGA1, FOXL2, PCBP4, FGFR3, KLC2, PCYT2, ISL2, NOMO1, CNOT3, JPH1, PLXNA1, AQP3, CARM1, SMTNL2, MAGEA9B, SEC61A1, KRT18P21, HS6ST2, MUC4, FTH1P19
